# platelet dense tubular network membrane

Organism: Mus musculus
Source: Gene Ontology annotations
Aspect: cellular component
Evidence codes: IDA direct assay; IEA electronic annotation; ISO sequence orthology; ISS sequence or structural similarity

The lipid bilayer surrounding the platelet dense tubular network.

Genes annotated directly (2):
- Dmtn (dematin actin binding protein): located in, ISS; IEA; ISO
- Ehd1 (EH-domain containing 1): located in, IDA PMID:17451652

Identifier: GO:0031095
Parent terms: is a bounding membrane of organelle; part of platelet dense tubular network
